Organism: Homo sapiens
Source: miEAA, NPInter mature

microRNAs (6):
- hsa-miR-519d-3p
- hsa-miR-20b-3p
- hsa-miR-526b-3p
- hsa-miR-106a-3p
- hsa-miR-106b-3p
- hsa-miR-93-3p

microRNA set: NONHSAG009600
